mmu-miR-22-3p
Mus musculus, Enrichr library miRTarBase 2017

Set type: experimentally supported targets of a microRNA
Resource: http://mirtarbase.mbc.nctu.edu.tw/

Genes (24):
- Styx (serine/threonine/tyrosine interaction protein)
- Zzz3 (zinc finger, ZZ domain containing 3)
- Mecom (MDS1 and EVI1 complex locus)
- Ass1 (argininosuccinate synthetase 1)
- Mecp2 (methyl CpG binding protein 2)
- Vsnl1 (visinin-like 1)
- Ywhaz (tyrosine 3-monooxygenase/tryptophan 5-monooxygenase activation protein, zeta polypeptide)
- Erbb3 (erb-b2 receptor tyrosine kinase 3)
- Max (Max protein)
- Lars2 (leucyl-tRNA synthetase, mitochondrial)
- Cdk9 (cyclin dependent kinase 9)
- TNFRSF10A
- Herpud2 (HERPUD family member 2)
- Hdac4 (histone deacetylase 4)
- Arpc5 (actin related protein 2/3 complex, subunit 5)
- Ppara (peroxisome proliferator activated receptor alpha)
- Cdc25c (cell division cycle 25C)
- Irf8 (interferon regulatory factor 8)
- Tmem278 (transmembrane protein 278)
- Mphosph9 (M-phase phosphoprotein 9)
- Mplkip (M-phase specific PLK1 intereacting protein)
- Scamp1 (secretory carrier membrane protein 1)
- Sirt1 (sirtuin 1)
- Rasal2 (RAS protein activator like 2)
